Relations of Homo sapiens HCN2 in curated interaction databases, through Pathway Commons

HCN2 interacts with ABL1 (IntAct) [PMID 17474147]; FYN (IntAct) [PMID 17474147]; GRB2 (IntAct) [PMID 17474147]; HCN1 (BioGRID/HPRD) [PMID 12034718, 12928435]; HCN4 (BioGRID/HPRD) [PMID 12928435, 33961781]; HSP90B1 (IntAct/BioGRID) [PMID 30021884]; KCNE2 (BioGRID) [PMID 12856183]; PSEN1 (IntAct) [PMID 25893612]; SRC (IntAct/BioGRID) [PMID 16079136, 17474147]; TTYH1 (BioGRID) [PMID 33961781].
HCN2 is affected by 3',5'-cyclic AMP (IntAct) [PMID 12968185, 14681455, 17178405, 19181406, 19555650, 22006928 and 1 more].